Organism: Mus musculus
Source: Rat Genome Database disease ontology annotations
Evidence codes: IAGP association of genotype and phenotype; ISO sequence orthology

Genes annotated directly (1):
- Elp1 (elongator complex protein 1): IAGP from MouseDO; ISO from CTD; ISO from OMIM; 3 more

Disease: familial dysautonomia
A hereditary sensory and autonomic neuropathy characterized by progressive degeneration of sensory and autonomic neurons with congenital or neonatal onset resulting in impaired pain and temperature perception and profound dysautonomia that has material basis in homozygous or compound heterozygous mutation in the ELP1 gene on chromosome 9q31. Common signs and symptoms include gastrointestinal dysfunction with vomiting crises, recurrent aspiration pneumonia, altered sensitivity to pain and temperature, extreme blood pressure variability with postural hypotension, hypotonia, decreased or absent deep tendon reflexes, decreased taste and absence of fungiform papillae of the tongue, alacrima, and early or sudden death.
Identifier: DOID:11589
Synonyms: dominant hereditary sensory neuropathy, type 3; dominant hereditary sensory neuropathy, type III; DYS; familial autonomic nervous dysfunction; FD; hereditary and autonomic neuropathy, type III
Parent terms: is a hereditary sensory and autonomic neuropathy; is a autosomal recessive disease; is a syndrome; is a Primary Dysautonomias
